Gene list: Dermatofibrosis Lenticularis Disseminata
Species: Homo sapiens
Database: Harmonizome dataset DisGeNET Gene-Disease Associations
Link: https://www.disgenet.org/browser/0/1/0/C0265514
Set type: disease
Association: gene-disease associations curated from genetic association studies
Measurement: genetic association by data aggregation from genome-wide association and other genetic association studies

Genes (10):
CD96, ASXL1, ASXL3, LEMD3, ELN, TGFB1, CXCL8, CRLF1, PRDM16, KLHL7
